Gene set: LINC01639
Species: Homo sapiens
Database: Enrichr library lncHUB lncRNA Co-Expression
Set type: genes whose expression correlates most with the named gene across public RNA-seq samples
Resource: https://amp.pharm.mssm.edu/lnchub/

Genes (100):
ACADSB, A1BG, F12, HEBP1, TMPRSS6, ANO2, FCRLB, CCDC74A, AGXT, DAO, C17orf58, FAH, SERPINA6, MST1, SLC25A20, TTC39C, F2, PECR, MRPL13, TUBA3E, SERPINA10, PROC, CERS2, CHST1, TUBA3D,
SYNPO2L, MAT1A, ACOT12, SERPINC1, UPB1, SERPINA11, MCEE, PIPOX, SLC10A1, SLC27A5, THRSP, CYP4A22, XBP1, SERPIND1, CYP2D6, CCL16, INHBC, SUSD3, HAO1, RBP4, F7, ANG, CYP2C8, PIP, SLC25A47,
KLKB1, TSKU, TEX56P, SYCE3, SLC22A1, REEP6, SLC51A, SERPINA4, GYS2, GCKR, OTC, CPN2, UGT2B10, TFR2, ABCB11, PXDNL, CT62, ELOVL5, ACOT4, MPPED1, WWP1, ABCB4, ITIH3, TMC3, AADAC,
CYP2A13, ASB13, MRPS30, RTP3, MASP2, RMND1, TTC36, NHERF1, TMEM82, DCPH1, PCK2, APOA5, OR4M1, PON1, CYP8B1, CYP2C9, PLIN5, PFKFB1, ABCG5, ANGPTL3, ITIH1, CPB2, SLC38A3, APOC4, FETUB
